Set: positive regulation of protein autophosphorylation
Species: Homo sapiens
Database: Harmonizome dataset GO Biological Process Annotations 2025
Description: Any process that activates or increases the frequency, rate or extent of the phosphorylation by a protein of one or more of its own residues. (Gene Ontology, GO_0031954)
Link: http://amigo.geneontology.org/amigo/term/GO:0031954
Set type: biological process
Association: gene-biological process associations from curated gene annotations
Measurement: association by literature curation

Genes (10):
GPNMB, GREM1, NEK10, NRG1, PDGFA, PDGFB, RAP2A, RASSF2, TOM1L1, VEGFA
